Set: CDC27
Organism: Homo sapiens
Source: Harmonizome dataset MSigDB Cancer Gene Co-expression Modules
Set type: co-expressed gene
Association: gene-gene associations by co-expression of genes across collections of microarray samples
Measurement: gene expression by microarray or RNA-seq
cell division cycle 27. The protein encoded by this gene shares strong similarity with Saccharomyces cerevisiae protein Cdc27, and the gene product of Schizosaccharomyces pombe nuc 2. This protein is a component of the anaphase-promoting complex (APC), which is composed of eight protein subunits and is highly conserved in eukaryotic cells. This complex catalyzes the formation of cyclin B-ubiquitin conjugate, which is responsible for the ubiquitin-mediated proteolysis of B-type cyclins. The protein encoded by this gene and three other members of the APC complex contain tetratricopeptide (TPR) repeats, which are important for protein-protein interactions. This protein was shown to interact with mitotic checkpoint proteins including Mad2, p55CDC and BUBR1, and it may thus be involved in controlling the timing of mitosis. Alternative splicing of this gene results in multiple transcript variants. Related pseudogenes have been identified on chromosomes 2, 22 and Y. [provided by RefSeq, May 2014] (NCBI Entrez Gene Database, 996)
Link: http://www.broadinstitute.org/gsea/msigdb/cards/GNF2_CDC27

Genes (60):
FBXO7, EIF1AY, XK, RPIA, AHSP, KLF1, UROD, ALAS2, DCUN1D1, BNIP3L, GYPE, ALAD, HMBS, ANK1, NUDT4, TFRC, PSMD9, SLC22A4, GCLM, DCAF11, XPO7, SPTA1, RAD23A, GLRX5, CDC27,
GYPB, RCL1, CROCCP2, GYPA, SLC4A1, TOP1, MINPP1, RHCE, GCLC, SPTB, CA2, TRIM10, TAL1, UBAC1, CTSE, TRAK2, TFDP1, SELENBP1, EIF2AK1, ERMAP, RBM38, HTRA2, GYPC, HDGF, RBX1,
NARF, MAP2K3, FECH, BLVRB, DNAJC9, HBQ1, RHAG, PPOX, EPB42, MARK3
